Organism: Caenorhabditis elegans
Source: WormEnrichr library GO Biological Process 2018
Set type: genes annotated to a Gene Ontology biological process

Genes (96):
- ama-1 (DNA-directed RNA polymerase II subunit RPB1)
- atfs-1 (Stress activated transcription factor atfs-1)
- atx-2 (Ataxin-2 homolog;Sm domain-containing protein)
- C18B2.4 (GRAM domain-containing protein)
- ceh-20 (Homeobox protein ceh-20)
- cel-1 (mRNA guanylyltransferase)
- cfp-1 (CXXC-type zinc finger protein 1)
- che-1 (C2H2-type domain-containing protein;Transcription factor che-1)
- clk-1 (NADPH-dependent 3-demethoxyubiquinone 3-hydroxylase, mitochondrial)
- cog-1 (Homeobox domain-containing protein)
- cyd-1 (G1/S-specific cyclin-D)
- daf-11 (Receptor-type guanylate cyclase daf-11;guanylate cyclase)
- daf-16 (Forkhead box protein O)
- daf-2 (Insulin-like receptor subunit beta;Protein kinase domain-containing protein;receptor protein-tyrosine kinase)
- daf-7 (Dauer larva development regulatory growth factor daf-7)
- dkf-1 (Serine/threonine-protein kinase dkf-1)
- dmd-3 (Doublesex- and mab-3-related transcription factor dmd-3)
- eat-2 (Neuronal acetylcholine receptor subunit eat-2)
- egl-44 (TEA domain-containing protein;Transcription enhancer factor-like protein egl-44)
- ehn-3 (Zinc finger protein ehn-3)
- eif-2A (Eukaryotic translation initiation factor 2A)
- F36F2.1 (Actin-binding Rho-activating protein)
- fbf-1 (Fem-3 mRNA-binding factor 1)
- fem-3 (Sex-determination protein fem-3)
- fib-1 (rRNA 2'-O-methyltransferase fibrillarin)
- fos-1 (Transcription factor fos-1)
- gcn-2 (Eukaryotic translation initiation factor 2-alpha kinase gcn-2)
- gpa-2 (Guanine nucleotide-binding protein alpha-2 subunit)
- gpa-3 (Guanine nucleotide-binding protein alpha-3 subunit)
- gsp-1 (Serine/threonine-protein phosphatase PP1-alpha)
- him-6 (RecQ-like DNA helicase blm-1)
- hizr-1 (High zinc activated nuclear receptor protein)
- hlh-30 (Helix-loop-helix protein 30)
- hlh-8 (Twist-related protein)
- ife-2 (Eukaryotic translation initiation factor 4E-2)
- isp-1 (Cytochrome b-c1 complex subunit Rieske, mitochondrial)
- jun-1 (BZIP domain-containing protein;Transcription factor jun-1)
- kgb-1 (GLH-binding kinase 1)
- let-363 (Target of rapamycin homolog)
- lim-6 (LIM/homeobox protein lim-6)
- lin-15A (Protein lin-15A)
- lin-39 (Homeobox protein lin-39)
- lin-41 (Protein lin-41)
- lin-44 (Abnormal cell lineage protein 44)
- lin-56 (Protein lin-56)
- mab-3 (Protein male abnormal 3)
- mdt-15 (Mediator of RNA polymerase II transcription subunit 15)
- mex-3 (Growth-regulating factor;K Homology domain-containing protein)
- mpk-1 (Mitogen-activated protein kinase mpk-1)
- myrf-1 (Myelin regulatory factor homolog 1, N-terminal)
- myrf-2 (Myelin regulatory factor homolog 2, N-terminal)
- nfyb-1 (Nuclear transcription factor Y subunit nfyb-1)
- npp-2 (Nuclear pore complex protein Nup85)
- npp-20 (Protein SEC13 homolog)
- nsy-1 (Mitogen-activated protein kinase kinase kinase nsy-1;mitogen-activated protein kinase kinase kinase)
- odr-1 (guanylate cyclase)
- pde-1 (Phosphodiesterase;putative 3',5'-cyclic phosphodiesterase pde-1)
- pde-2 (putative 3',5'-cyclic phosphodiesterase pde-2)
- pde-3 (Phosphodiesterase;putative 3',5'-cyclic phosphodiesterase pde-3)
- pde-5 (putative 3',5'-cyclic phosphodiesterase pde-5)
- pha-4 (Defective pharyngeal development protein 4)
- prmt-1 (Protein arginine N-methyltransferase 1)
- rars-1 (putative arginine--tRNA ligase, cytoplasmic)
- rsks-1 (Ribosomal protein S6 kinase beta)
- ruvb-1 (RuvB-like 1)
- sig-7 (Peptidyl-prolyl cis-trans isomerase sig-7)
- skn-1 (BZIP domain-containing protein;Protein skinhead-1)
- skp-1 (mammalian SKIP (Ski interacting protein) homolog)
- smg-4 (UPF3 domain-containing protein)
- spg-7 (AFG3-like protein spg-7)
- stau-1 (DRBM domain-containing protein)
- tag-243 (Costars domain-containing protein)
- tam-1 (RING-type domain-containing protein)
- tax-2 (Cyclic nucleotide-binding domain-containing protein)
- tax-4 (Cyclic nucleotide-gated channel)
- tbp-1 (TATA-box-binding protein)
- tdp-1 (Tar DNA-binding protein homolog 1)
- tir-1 (ADP-ribosyl cyclase/cyclic ADP-ribose hydrolase;NAD(+) hydrolase tir-1;Sterile alpha and TIR motif-containing protein 1)
- tlp-1 (Zinc finger protein tlp-1)
- ttx-3 (LIM/homeobox protein ttx-3)
- ubl-5 (Ubiquitin-like protein 5)
- unc-43 (Calcium/calmodulin-dependent protein kinase II association-domain domain-containing protein;Calcium/calmodulin-dependent protein kinase type II)
- unc-62 (Homeobox protein unc-62)
- unc-89 (Muscle M-line assembly protein unc-89)
- usp-46 (Ubiquitin carboxyl-terminal hydrolase 46)
- wbp-2 (GRAM domain-containing protein)
- wdr-20 (WD repeat-containing protein 20 homolog;WD_REPEATS_REGION domain-containing protein)
- wdr-48 (WD repeat-containing protein 48 homolog)
- xpd-1 (General transcription and DNA repair factor IIH helicase subunit XPD)
- Y56A3A.28 (C2H2-type domain-containing protein)
- zfh-2 (Zinc Finger and Homeobox;Zinc finger homeobox protein 4;Zinc finger protein)
- zfp-2 (Zinc finger protein zfp-2)
- zip-2 (Transcription factor zip-2)
- ZK973.9 (SS18 N-terminal domain-containing protein)
- zmp-2 (Matrix metalloproteinase-B)
- ztf-3 (C2H2-type domain-containing protein)

Gene list: positive regulation of gene expression (GO:0010628)
